Transcription factor: STAT2 (signal transducer and activator of transcription 2)
Species: Homo sapiens
Database: ChEA3, ARCHS4 co-expression library
Content: the 300 genes whose expression follows the factor's most closely across public RNA-seq samples

Co-expressed genes (300):
MX2, OAS2, MX1, OAS3, SAMD9L, PARP10, TAP1, OAS1, HELZ2, EPSTI1, IFIT3, IRF7, PARP14, APOL6, RNF213, IFI44L, STAT1, XAF1, TNFSF10, DTX3L, TRANK1, TRIM22, STAT6, PML, HLA-A,
LGALS9, APOBEC3A, GBP1, IFI35, SECTM1, DDX60L, TYMP, NCF1, LILRB2, IFIH1, PARP12, NCF1C, CMPK2, RSAD2, IFI44, APOL2, NADK, TAP2, MVP, HCK, TRIM25, CTSS, ARAP1, HLA-B, IFI6,
FFAR2, SIGLEC1, LILRB3, BTN3A1, SP110, DHX58, FGD2, TLR8, SIGLEC14, TCIRG1, SBNO2, LILRA5, NCF2, CYTH4, BATF2, FMNL1, IRF9, NCF1B, ARHGAP30, MPEG1, APOL3, NFAM1, LILRA6, PARP9, UNC93B1,
SLFN5, IFITM3, ADCY7, TNFRSF14, FGR, LILRB1, ADAR, ARHGAP27, IL10RA, TPTE2P5, LYN, WAS, GBP5, CFP, LAP3, AKNA, TRIM38, GMIP, DDX60, USP18, LY6E, ZNFX1, NAGK, CCR1, LRP10,
ADGRE5, HLA-E, TNFRSF1B, OGFR, OSCAR, ARHGEF1, GSDMD, PILRA, ITGB2, ARHGAP45, HK3, SPI1, CCDC88B, MYO1F, CYBB, IFI16, PLEKHO2, WIPF1, NLRC5, TOGARAM1, HLA-C, FCGR3A, PSD4, AP5B1, IRF1,
CASP1, CLEC4D, MOB3A, SLC12A9, RNF19B, ARRB2, FGL2, SH3BP2, ZBP1, IRF2, RASGRP4, IFIT2, EHBP1L1, LRRC25, ALOX5, DOCK8, FCN1, ADA2, GPSM3, TLR4, PTK2B, IL4R, THEMIS2, LSP1, HCLS1,
PPP1R18, IL17RA, SIGLEC5, GIMAP8, ATG16L2, MYO9B, MNDA, CASP4, GBP4, MEFV, PRKCD, IFIT1, PIK3CD, GBP2, UBA7, FPR2, TYK2, SMAP2, RAB43, TBC1D2B, TXNIP, CYTH1, CD37, SELL, ELF4,
IL6R, NBEAL2, SIRPB2, WARS1, CORO1A, RAN, ATP10A, STK10, LCP1, FGD3, CEACAM3, PTPN6, ABCA7, ASB8, ADAM8, VASP, PRKD2, FCGR3B, CLEC7A, CXCR1, LCP2, C1RL, CD53, LILRA2, ISG15,
MYO1G, PLCB2, NLRC4, UBE2L6, ITGAX, TNFAIP2, PTAFR, MICAL1, JAK3, FPR1, TAPBP, N4BP1, SLC15A3, NIBAN1, MAP3K3, MYD88, SIRPA, TNFRSF1A, CD274, MAN2B1, IFITM2, GLT1D1, LILRA3, GNAI2, MLLT6,
CMTR1, ZDHHC18, ABTB1, ACSL1, PLSCR1, ZSWIM8, PARVG, NOD2, ARHGAP4, JAML, SAMD9, EFHD2, RIN3, P2RY13, ZBTB7B, CFLAR, SIRPB1, DOCK2, SIPA1, AQP9, HERC5, NCF4, EVI2B, DYSF, SAMHD1,
CIMAP1B, SLC7A7, NFKB2, SUN2, CXCL10, IGSF6, GRK2, SP100, EMILIN2, ANKRD13A, MCL1, PAICS, GRN, SUSD6, KLF13, MGAT1, ICAM3, IGF2R, ARHGAP25, LILRA1, TLN1, CSK, DENND3, BTN3A3, H6PD,
XPO6, LAPTM5, SQOR, MXD1, CLEC4E, ADGRE1, LIMK2, SLAMF7, C5AR1, GBP3, TRIM14, GLIPR2, BCL3, HAPLN3, AOAH, TNFRSF10C, ARPC4, LILRB4, CXCR2, LITAF, ADGRE2, PTPRJ, TFEB, CIITA, SAP25
